Organism: Homo sapiens
Source: Enrichr library PFOCR Pathways 2023
Set type: genes read from a pathway figure of a published paper
Resource: https://pfocr.wikipathways.org/

Genes (10):
- EGF (epidermal growth factor)
- HGF (hepatocyte growth factor)
- IL13 (interleukin 13)
- IL4 (interleukin 4)
- IL6 (interleukin 6)
- JAK2 (Janus kinase 2)
- SRC (SRC proto-oncogene, non-receptor tyrosine kinase)
- STAT1 (signal transducer and activator of transcription 1)
- STAT3 (signal transducer and activator of transcription 3)
- STAT6 (signal transducer and activator of transcription 6)

Gene set: PMC3710321 F1
Study: PMC3710321
